# PMC8566343-Table 5.Xlsx-S Downvsp up-Gene Name

Organism: Homo sapiens
Source: Enrichr library Rummagene signatures
Set type: gene sets mined from supplementary tables of open-access papers
Resource: https://rummagene.com/

Labelled up (24):
- AASS (aminoadipate-semialdehyde synthase)
- ABAT (4-aminobutyrate aminotransferase)
- ACACA (acetyl-CoA carboxylase alpha)
- ACO1 (aconitase 1)
- ALB (albumin)
- ALDH9A1 (aldehyde dehydrogenase 9 family member A1)
- ANO1 (anoctamin 1)
- APOB (apolipoprotein B)
- BCKDHB (branched chain keto acid dehydrogenase E1 subunit beta)
- CAT (catalase)
- ETFDH (electron transfer flavoprotein dehydrogenase)
- FABP3 (fatty acid binding protein 3)
- FADS2 (fatty acid desaturase 2)
- FTCD (formimidoyltransferase cyclodeaminase)
- GCAT (glycine C-acetyltransferase)
- GOT2 (glutamic-oxaloacetic transaminase 2)
- HAAO (3-hydroxyanthranilate 3,4-dioxygenase)
- IDH2 (isocitrate dehydrogenase (NADP(+)) 2)
- LMAN1 (lectin, mannose binding 1)
- MGST1 (microsomal glutathione S-transferase 1)
- PSAT1 (phosphoserine aminotransferase 1)
- RPS23 (ribosomal protein S23)
- RPS8 (ribosomal protein S8)
- SCCPDH (saccharopine dehydrogenase (putative))

Study: PMC8566343
